# GO0045598 regulation of fat cell differentiation

Organism: Homo sapiens
Source: miEAA, miRWalk GO mature

microRNAs (19):
hsa-miR-199b-5p hsa-miR-197-3p hsa-miR-7-5p hsa-miR-21-5p hsa-miR-221-3p hsa-miR-99b-3p hsa-miR-335-5p hsa-miR-940 hsa-miR-92a-3p hsa-miR-296-3p hsa-miR-628-3p hsa-miR-93-5p hsa-miR-375-3p hsa-miR-222-3p hsa-miR-22-3p hsa-miR-23a-3p hsa-let-7b-5p hsa-miR-524-5p hsa-miR-26a-5p
